# alveolar primary septum development

Organism: Rattus norvegicus
Source: Gene Ontology annotations
Aspect: biological process
Evidence codes: ISO sequence orthology

The progression of a primary alveolar septum over time, from its formation to the mature structure. A primary alveolar septum is a specialized epithelium that surrounds the saccule as it forms.

Genes annotated directly (1):
- Stra6 (signaling receptor and transporter of retinol STRA6): involved in, ISO

Identifier: GO:0061143
Parent terms: is a lung epithelium development; part of lung saccule development
